# Hypoplasia of lower limb

Organism: Homo sapiens
Source: DisGeNET, all sources
Class: Congenital Abnormality

Score 0.1 to 0.3 (6):
- CHUK (component of inhibitor of nuclear factor kappa B kinase complex)
- FGFR3 (fibroblast growth factor receptor 3)
- SHOX (SHOX homeobox)
- PAPSS2 (3'-phosphoadenosine 5'-phosphosulfate synthase 2)
- NOG (noggin)
- TRIP11 (thyroid hormone receptor interactor 11)

UMLS: C0345371
